Organism: Homo sapiens
Source: Probes & Drugs

Targets (16):
- ALDH1A1 (aldehyde dehydrogenase 1 family member A1): biochemical pActivity 4.42
- AMPC: biochemical pActivity 5.05
- CAWG_05553: cellular pActivity 5.91
- DUSP3 (dual specificity phosphatase 3): biochemical pActivity 5.14
- ESR1 (estrogen receptor 1): biochemical pActivity 4.6
- FBXO3 (F-box protein 3): biochemical pActivity 4.8
- HPGD (15-hydroxyprostaglandin dehydrogenase): biochemical pActivity 4.75
- HTT (huntingtin): biochemical pActivity 4.45
- KDM4E (lysine demethylase 4E): biochemical pActivity 4.45
- KMT2A (lysine methyltransferase 2A): biochemical pActivity 4.9
- LMNA (lamin A/C): biochemical pActivity 4.8
- MAPT (microtubule associated protein tau): biochemical pActivity 4.9
- MEN1 (menin 1): biochemical pActivity 4.9
- POLB (DNA polymerase beta): biochemical pActivity 4.9
- RORC (RAR related orphan receptor C): biochemical pActivity 5.48
- SKA: biochemical pActivity 6.26

Compound: HIF-1/2α-IN-2
